Gene list: dermatitis, atopic;
Species: Homo sapiens
Database: Harmonizome dataset GAD Gene-Disease Associations
Set type: disease
Association: gene-disease associations curated from genetic association studies
Measurement: genetic association by data aggregation from genome-wide association and other genetic association studies

Genes (37):
- S100A7 (S100 calcium binding protein A7)
- LCE3A (late cornified envelope 3A)
- TLR1 (toll like receptor 1)
- SPRR1B (small proline rich protein 1B)
- DEFA5 (defensin alpha 5)
- HNMT (histamine N-methyltransferase)
- TLR9 (toll like receptor 9)
- IVL (involucrin)
- S100A2 (S100 calcium binding protein A2)
- S100A14 (S100 calcium binding protein A14)
- DEFA6 (defensin alpha 6)
- S100A4 (S100 calcium binding protein A4)
- IL10 (interleukin 10)
- ADAM33 (ADAM metallopeptidase domain 33)
- S100A1 (S100 calcium binding protein A1)
- SPRR1A (small proline rich protein 1A)
- LCE5A (late cornified envelope 5A)
- FLG (filaggrin)
- GSTP1 (glutathione S-transferase pi 1)
- DEFA4 (defensin alpha 4)
- HRNR (hornerin)
- S100A3 (S100 calcium binding protein A3)
- DEFB1 (defensin beta 1)
- TIRAP (TIR domain containing adaptor protein)
- S100A9 (S100 calcium binding protein A9)
- S100A5 (S100 calcium binding protein A5)
- GSTM1 (glutathione S-transferase mu 1)
- S100A10 (S100 calcium binding protein A10)
- TLR2 (toll like receptor 2)
- PGLYRP3 (peptidoglycan recognition protein 3)
- FLG2 (filaggrin 2)
- LORICRIN (loricrin cornified envelope precursor protein)
- S100A6 (S100 calcium binding protein A6)
- S100A8 (S100 calcium binding protein A8)
- GSTT1 (glutathione S-transferase theta 1)
- TLR4 (toll like receptor 4)
- EMSY (EMSY transcriptional repressor, BRCA2 interacting)
